# SKIL (SKI like proto-oncogene)

Organism: Homo sapiens
Source: ChEA3 tissue library, urinary
Content: genes co-expressed with the factor in samples of this tissue

Co-expressed genes (300):
MAP3K2, TBL1XR1, RC3H1, RASA2, ELK4, FRYL, BMPR2, FNDC3B, TET2, USP34, SOS1, USF3, REST, RBMS1, DCUN1D1, SCAF11, CNOT6L, ZBED6, BAZ2B, ZNF654, BLTP1, VPS13C, DENND1B, AHR, ATF7IP,
SETD2, ACAP2, VPS8, SESTD1, CLOCK, ARAP2, ROCK2, GOLGB1, ZNF292, RP11-454F8.2, AAK1, TRIP11, MARCHF7, SLC9C1, TRANK1, MTCO3P11, STAM2, PIK3CA, GDAP2, CCDC186, ZBTB41, GGNBP1, ZNF148, CHD9, ARID2,
GCSAML, INPP4B, KPNA4, INO80D, PHACTR2, ATAD2B, ASH1L, RP11-423E7.1, NCOA3, KLHL24, DNAJB14, LPP, DNAJC3, ITSN2, DENND4C, RABGAP1L, HSPBAP1, BNIP3P10, VCPIP1, KATNBL1, LYST, TMEM87B, CYCSP4, FOXP1, PIKFYVE,
POGLUT1, PARP8, EDEM3, PPP4R3B, RP11-420A21.1, RO60, NOTCH2NLA, PRDM2, TRIM33, JMJD1C, RP11-274B21.1, KMT2C, REL, SETX, ZBTB1, ETV6, EPS15, REV1, GCSAM, AC026348.1, KMT2E, MYNN, KLF3, NBEAL1, N4BP2,
ZNF91, EEA1, PEX13, AC007790.4, ZNF836, KLHL28, CBLB, TC2N, NF1, RESF1, RPL9P30, KTN1, CLEC2D, GOLGA4, NFAT5, PTBP3, CCNT2, CNST, RAPH1, SP3, KDM5B, MAN1A2, RP11-479F13.1, ZNF141, CENPC,
SPG11, RP11-539G18.1, RP1-21O18.3, ZMYM2, GCC2, RP11-556O9.3, EXOC1, TMEM14EP, DMXL2, MAML2, CRYBG3, BNIP3P40, BRD10, RCOR3, ADAM10, ZNF808, TCP11L2, RUFY2, CHD2, MAP4K5, AC091492.2, ZNF708, RP11-351O1.4, PUM2, WDFY3,
USP15, OR7A19P, RP11-453N18.1, NAALADL2, BOD1L1, C3orf52, RP11-393I2.2, RSPRY1, SLFN5, RP11-767L7.1, ZC3H11A, IFNW1, NIPBL, ARMC8, ZNF800, LHFPL2, GFPT1, FOXN2, RP11-176H8.1, EVI5, AGO4, AFF4, RP11-470B22.1, RP5-1049G16.4, PDS5A,
SLC4A7, BIRC6, SENP7, ZNF518B, CCSER1, LNPEP, SIDT1, UBE2W, SGPL1, ATOSA, OMG, TIGD1, SPICE1, ZNF160, PDHA1P1, ELF1, RP11-56B16.1, BRAF, CXCR6, ZFYVE16, RP11-462B18.1, AC006461.2, ZNF441, MAML3, RP11-332O19.2,
MKRN5P, RP11-632K20.7, ATP11B, RP11-108A14.2, TSHZ2, PFN1P2, SLC25A39P1, SOS2, HIVEP1, GSK3B, TSGA10, AKAP9, NCOA2, FBXO11, AP000705.8, ZFC3H1, RALGPS2, ZBTB37, RNF149, IKZF2, PLXNC1, ADGB, MBD5, SLC10A7, PRRC2C,
TUT7, ARFGEF1, CDY4P, DHX36, POU5F2, RP11-488L18.4, EML4, RNF168, RP11-274J7.3, EFCAB14, MIER1, RAPGEF2, CD46, SLC30A7, MAPK10, ZMYM6, OXR1, SOCS5, MINDY2, AGFG1, BLZF1, CEMIP2, ZDHHC21, PSME4, BRWD3,
CLHC1, CTSS, RP11-705C15.2, POC1B, TNKS2, SPRED1, EBLN2, LY75, IGHVII-28-2, INSYN2A, RNF111, MLH3, RP11-74D7.1, TNPO1P1, VPS13B, RP11-397P13.6, ZNF852, TANK, BNIP3P25, SMC5, VPS13D, SPATA31G1, ASXL2, SMCHD1, BROX,
MXRA5, SNX13, ZNF197, CEP350, RAB11FIP1P1, NONOP2, AC023271.1, GPR141, MAP4K3, CHRM5, DAPP1, AP000769.1, HELZ, USP53, EP300, SP100, TULP4, ANAPC4, BNIP3P8, RP11-22B10.3, TBCK, BPTF, TOGARAM1, ITCH, RP11-767L7.2
